Organism: Homo sapiens
Source: Enrichr library Rummagene transcription factors
Set type: gene sets mined from supplementary tables of open-access papers
Resource: https://rummagene.com/

Genes (18):
- PPA1 (inorganic pyrophosphatase 1)
- ST13P4 (ST13, Hsp70 interacting protein pseudogene 4)
- CSTB (cystatin B)
- MDH2 (malate dehydrogenase 2)
- PHB1 (prohibitin 1)
- NME1-NME2 (NME1-NME2 readthrough)
- PFN1 (profilin 1)
- ST13 (ST13 Hsp70 interacting protein)
- PTPRC (protein tyrosine phosphatase receptor type C)
- NME2P1 (NME2 pseudogene 1)
- MKLN1 (muskelin 1)
- NME2 (NME/NM23 nucleoside diphosphate kinase 2)
- RTN2 (reticulon 2)
- ACP1 (acid phosphatase 1)
- ST13P5 (ST13, Hsp70 interacting protein pseudogene 5)
- RPL30 (ribosomal protein L30)
- IPO5 (importin 5)
- NME1 (NME/NM23 nucleoside diphosphate kinase 1)

Set: PMC3568013-1471-2105-13-128-S6.xls-NME2-Unnamed 8 NME2
Study: PMC3568013
